# nuclear-transcribed mRNA catabolic process, nonsense-mediated decay

Organism: Mus musculus
Source: Gene Ontology annotations
Aspect: biological process
Evidence codes: IBA biological aspect of ancestor; IDA direct assay; IEA electronic annotation; IMP mutant phenotype; ISO sequence orthology; ISS sequence or structural similarity; NAS non-traceable author statement; TAS traceable author statement

The nonsense-mediated decay pathway for nuclear-transcribed mRNAs degrades mRNAs in which an amino-acid codon has changed to a nonsense codon; this prevents the translation of such mRNAs into truncated, and potentially harmful, proteins.

Genes annotated directly (22):
- Ctif (CBP80/20-dependent translation initiation factor): involved in, ISS; ISO
- Dcp2 (decapping mRNA 2): involved in, IEA
- Dhx34 (DExH-box helicase 34): involved in, IBA
- Eif3e (eukaryotic translation initiation factor 3, subunit E): involved in, ISS; IEA; ISO
- Magoh (mago homolog, exon junction complex core component): involved in, IBA; IEA; ISO
- Magohb (mago homolog B, exon junction complex core component): involved in, IBA; ISO
- Ncbp1 (nuclear cap binding protein subunit 1): involved in, NAS PMID:16186820; ISS; IBA; IEA; 1 more
- Ncbp2 (nuclear cap binding protein subunit 2): involved in, NAS PMID:16186820; ISS; IEA
- Pnrc2 (proline-rich nuclear receptor coactivator 2): involved in, ISS; IBA; IEA; ISO
- Pym1 (PYM homolog 1, exon junction complex associated factor): involved in, ISS; IEA; ISO
- Rc3h1 (RING CCCH (C3H) domains 1): involved in, TAS PMID:26255671
- Smg1 (SMG1 nonsense mediated mRNA decay associated PI3K related kinase): involved in, IEA; IBA; ISO
- Smg5 (SMG5 nonsense mediated mRNA decay factor): involved in, IBA
- Smg6 (SMG6 nonsense mediated mRNA decay factor): involved in, ISS; IBA; IEA; ISO
- Smg7 (SMG7 nonsense mediated mRNA decay factor): involved in, IBA
- Smg8 (SMG8 nonsense mediated mRNA decay factor): involved in, IEA; ISS; IBA; ISO
- Smg9 (SMG9 nonsense mediated mRNA decay factor): involved in, IEA; ISS; IBA; ISO
- Upf1 (UPF1 RNA helicase and ATPase): involved in, IEA; ISS; IBA; ISO
- Upf2 (UPF2 regulator of nonsense transcripts homolog (yeast)): involved in, IEA; IBA; ISO
- Upf3a (UPF3 regulator of nonsense transcripts homolog A (yeast)): involved in, IEA
- Upf3b (UPF3 regulator of nonsense transcripts homolog B (yeast)): acts upstream of or within, IDA (occurs in hippocampal neuron; occurs in cytoplasm) PMID:23821644; IMP (occurs in neural progenitor cell; occurs in cytoplasm) PMID:23821644 | involved in, IEA; ISO
- Zc3h12a (zinc finger CCCH type containing 12A): involved in, TAS PMID:26255671

Genes annotated directly: involved in, ISO (5):
- Eif4a3 (eukaryotic translation initiation factor 4A3)
- Eif4a3l1 (eukaryotic translation initiation factor 4A3 like 1)
- Eif4a3l2 (eukaryotic translation initiation factor 4A3 like 2)
- Rbm8a (RNA binding motif protein 8a)
- Rnps1 (RNA binding protein with serine rich domain 1)

Complexes and other annotated entities (1):
- Nuclear cap-binding complex: involved in, NAS PMID:16186820

Further genes annotated to more specific terms (3):
Skic8 Skic2 Skic3

Identifier: GO:0000184
Synonyms: mRNA breakdown, nonsense-mediated decay; mRNA catabolic process, nonsense-mediated; mRNA catabolism, nonsense-mediated; mRNA degradation, nonsense-mediated decay; nonsense-mediated mRNA decay; nuclear mRNA catabolic process, nonsense-mediated decay
Parent terms: is a nuclear-transcribed mRNA catabolic process
Child terms with annotated genes: nuclear-transcribed mRNA catabolic process, 3'-5' exonucleolytic nonsense-mediated decay (3)
